Organism: Homo sapiens
Source: Harmonizome dataset KEA Substrates of Kinases
Set type: kinase
Association: substrate-kinase associations from low-throughput or high-throughput phosphoproteomics data
Measurement: association by data aggregation

Genes (3):
HSPA8, HSPA1A, HSP90AB1

Gene set: TSSK6
testis-specific serine kinase 6. This intronless gene encodes a member of the CAMK (calcium/calmodulin-dependent) serine/threonine protein kinase family. The encoded kinase has a broad expression pattern but is described as testis-specific due to effects on fertility. Male mice which lack the gene encoding a highly similar protein are sterile and have morphologically abnormal sperm. [provided by RefSeq, Jan 2012] (NCBI Entrez Gene Database, 83983)
Link: http://www.ncbi.nlm.nih.gov/gene/83983
